Set: protein targeting
Species: Homo sapiens
Database: Harmonizome dataset GO Biological Process Annotations 2023
Description: The process of targeting specific proteins to particular membrane-bounded subcellular organelles. Usually requires an organelle specific protein sequence motif. (Gene Ontology, GO_0006605)
Link: http://amigo.geneontology.org/amigo/term/GO_0006605
Set type: biological process
Association: gene-biological process associations from curated gene annotations
Measurement: association by literature curation

Genes (130):
TRAK2, NACAD, ZDHHC3, SRPRA, VPS13C, ICMT, MYO1C, TIMM9, AP4M1, RTP2, TOMM34, AP4B1, SORL1, SRPRB, SEC63, TOMM22, PIK3R4, TIMM44, NACA, MICALL1, ATG3, GIPC1, ARL6, VPS37D, RPL11,
BCAP31, SRP54, GOLGA7, SDCBP, TIMM17A, TOMM5, LAMP2, ZDHHC22, PIKFYVE, ZDHHC9, ZDHHC1, SPCS3, MFN2, TOMM70, ZDHHC2, ZFAND6, VPS41, ZDHHC20, TOMM40, POFUT3, TIMM17B, AIP, RABGEF1, PRKCI, HPS4,
SEC61A1, NACA4P, ZDHHC14, APEX1, TIMM23, RASSF9, SPCS2, TRAK1, VPS13A, CDC37, FIS1, AP1M2, HACL1, TAOK2, AP3D1, ZDHHC15, GOLGA7B, TSPO, SRP14, ZDHHC11B, KIF13B, AKAP6, VPS8, FBXO7, NLGN1,
MAN1A1, CHM, LTBP2, RTP3, RTP4, EDEM1, ZFAND2A, AP1S3, ZDHHC24, AP4S1, GDAP1, RTP1, PEX6, ZDHHC12, PEX1, VPS37B, MGARP, RTP5, PARD3, VPS37A, DNAJC19, VPS13D, TIMM10, YIF1B, PEX16,
LONP2, PEX12, ZDHHC19, TIMM8B, NACA2, ZDHHC18, RAB3IP, CACNG3, PEX19, ZDHHC11, ZDHHC21, ZDHHC6, GABARAP, TOMM7, SEC61G, HOMER3, ZFAND2B, MFF, AP4E1, ZDHHC4, PITRM1, AQP11, VPS37C, ZDHHC7, TOMM20,
SPCS1, NCF1, ZDHHC23, TIMM13, KATNB1
